# germ ring

Organism: Danio rerio
Source: Alliance of Genome Resources curated wild-type expression
Aspect: zebrafish anatomy

Embryonic structure that forms as a thickened annulus at the blastoderm rim.  The germ ring is thickened because it  is the involuting margin of the blastoderm.

Genes expressed here (64):
- tob1a (transducer of ERBB2, 1a): (Gastrula:Shield, RNA in situ) PMID:16890162; (Gastrula:75%-epiboly, RNA in situ) PMID:16890162
- fscn1a (fascin actin-bundling protein 1a): (Gastrula:Shield, RNA in situ) PMID:27545838
- serpinh1b (serpin peptidase inhibitor, clade H (heat shock protein 47), member 1b): (Gastrula:Shield, RNA in situ)
- rasgef1ba (RasGEF domain family, member 1Ba): (Gastrula:Germ-ring, RNA in situ) PMID:17239665
- snai1a (snail family zinc finger 1a): (Gastrula:75%-epiboly, RNA in situ) PMID:7555724; (Gastrula:Germ-ring, RNA in situ) PMID:8306877
- gsc (goosecoid): (Gastrula:Shield, RNA in situ) PMID:29140249; (Gastrula:75%-epiboly, RNA in situ) PMID:15459392
- tbx16 (T-box transcription factor 16): (Gastrula:75%-epiboly, RNA in situ) PMID:32345657; (Gastrula:75%-epiboly, RNA in situ) PMID:9693141; 3 more
- efnb2a (ephrin B2a): (Gastrula:Shield, RNA in situ)
- rnf41 (ring finger protein 41): (Gastrula:Shield, RNA in situ) PMID:21596016
- tsku (tsukushi small leucine rich proteoglycan homolog (Xenopus laevis)): (Gastrula:Shield, RNA in situ) PMID:15363410
- il17rd (interleukin 17 receptor D): (Gastrula:Shield, RNA in situ)
- etv5a (ETS variant transcription factor 5a): (Gastrula:Shield, RNA in situ)
- casp8 (caspase 8, apoptosis-related cysteine peptidase): (Gastrula:75%-epiboly, RNA in situ) PMID:16888647
- rerea (arginine-glutamic acid dipeptide (RE) repeats a): (Gastrula:90%-epiboly, RNA in situ) PMID:17576618; (Gastrula:Shield, RNA in situ) PMID:17576618
- tnfsf10l (TNF superfamily member 10, like): (Gastrula:75%-epiboly, RNA in situ) PMID:16888647
- tcf7 (transcription factor 7): (Gastrula:Germ-ring, RNA in situ) PMID:15765502
- rhoab (ras homolog gene family, member Ab): (Gastrula:90%-epiboly, RNA in situ) PMID:16019189
- cyp26a1 (cytochrome P450 family 26 subfamily A member 1): (Gastrula:Shield, RNA in situ)
- ptp4a3a (protein tyrosine phosphatase 4A3a): (Gastrula:Shield, RNA in situ) PMID:23641863
- noto (notochord homeobox): (Gastrula:Shield, RNA in situ) PMID:10068636; (Gastrula:75%-epiboly, RNA in situ) PMID:10068636
- eve1 (even-skipped-like1): (Gastrula:Shield, RNA in situ) PMID:7555724
- ets1 (ETS proto-oncogene 1, transcription factor): (Gastrula:Shield, RNA in situ)
- lef1 (lymphoid enhancer binding factor 1): (Gastrula:Shield, RNA in situ) PMID:10446273
- cdx4 (caudal type homeobox 4): (Gastrula:Shield, RNA in situ); (Gastrula:Germ-ring, RNA in situ) PMID:7555724
- sox3 (SRY-box transcription factor 3): (Gastrula:Shield, RNA in situ)
- ppp1r3ca (protein phosphatase 1, regulatory subunit 3Ca): (Gastrula:Shield, RNA in situ) PMID:23922899
- dlc (deltaC): (Gastrula:90%-epiboly, RNA in situ) PMID:9425132
- hoxb1b (homeobox B1b): (Gastrula:Shield, RNA in situ)
- dld (deltaD): (Gastrula:90%-epiboly, RNA in situ) PMID:9425132
- greb1 (growth regulating estrogen receptor binding 1): (Gastrula:Shield, RNA in situ)
- pax3a (paired box 3a): (Gastrula:75%-epiboly, RNA in situ) PMID:16120642
- enc3 (ectodermal-neural cortex 3): (Gastrula:Bud, RNA in situ) PMID:23201577
- bmp2b (bone morphogenetic protein 2b): (Gastrula:75%-epiboly, RNA in situ) PMID:15532058
- aldh1a2 (aldehyde dehydrogenase 1 family, member A2): (Gastrula:Shield, RNA in situ) PMID:11688558
- epha4b (eph receptor A4b): (Gastrula:75%-epiboly, RNA in situ) PMID:8149909
- wnt5b (wingless-type MMTV integration site family, member 5b): (Gastrula:Shield, RNA in situ) PMID:12676324; (Gastrula:Shield, RNA in situ) PMID:20564202; 2 more
- xbp1 (X-box binding protein 1): (Gastrula:Shield, RNA in situ)
- vasna (vasorin a): (Gastrula:Shield, RNA in situ) PMID:16125671
- ext1b (exostosin glycosyltransferase 1b): (Gastrula:75%-epiboly, RNA in situ) PMID:15614771
- fgf8a (fibroblast growth factor 8a): (Gastrula:75%-epiboly, RNA in situ) PMID:15532058; (Gastrula:Shield, RNA in situ); 1 more
- pknox1.1 (pbx/knotted 1 homeobox 1.1): (Gastrula:Shield, RNA in situ) PMID:11830560
- id:ibd5104 (id:ibd5104): (Gastrula:Shield, RNA in situ)
- fadd (Fas associated via death domain): (Gastrula:75%-epiboly, RNA in situ) PMID:16888647
- tnfrsfa (tumor necrosis factor receptor superfamily, member a): (Gastrula:75%-epiboly, RNA in situ) PMID:16888647
- her1 (hairy-related 1): (Gastrula:Shield, RNA in situ)
- casp3a (caspase 3, apoptosis-related cysteine peptidase a): (Gastrula:75%-epiboly, RNA in situ) PMID:16888647
- fgf3 (fibroblast growth factor 3): (Gastrula:Shield, RNA in situ)
- tbxta (T-box transcription factor Ta): (Gastrula:90%-epiboly, immunohistochemistry) PMID:7600949; (Gastrula:Shield, immunohistochemistry) PMID:12091302; 22 more
- wnt11f2 (wnt 11, family member 2): (Gastrula:Shield, RNA in situ) PMID:20564202; (Gastrula:90%-epiboly, RNA in situ) PMID:20564202; 1 more
- prickle1a (prickle homolog 1a): (Gastrula:Shield, RNA in situ) PMID:12874125
- irx3a (iroquois homeobox 3a): (Gastrula:Shield, RNA in situ)
- irs2a (insulin receptor substrate 2a): (Gastrula:Shield, RNA in situ) PMID:26697342
- osr1 (odd-skipped related transcription factor 1): (Gastrula:Shield, RNA in situ) PMID:25233796
- lfng (LFNG O-fucosylpeptide 3-beta-N-acetylglucosaminyltransferase): (Gastrula:Shield, RNA in situ)
- lmo4la (LIM domain only 4-like a): (Gastrula:Shield, RNA in situ)
- rnd1b (Rho family GTPase 1b): (Gastrula:Shield, RNA in situ) PMID:23922899
- siah1 (siah E3 ubiquitin protein ligase 1): (Gastrula:Shield, RNA in situ)
- foxg1a (forkhead box G1a): (Gastrula:Shield, RNA in situ) PMID:38533065
- ddit4 (DNA damage inducible transcript 4): (Gastrula:Shield, RNA in situ) PMID:23300740
- id:ibd2799 (id:ibd2799): (Gastrula:Shield, RNA in situ)
- celsr1a (cadherin EGF LAG seven-pass G-type receptor 1a): (Gastrula:Shield, RNA in situ) PMID:15882862; (Gastrula:Shield, RNA in situ) PMID:35213071
- id:ibd2009 (id:ibd2009): (Gastrula:Shield, RNA in situ)
- helb (DNA helicase B): (Gastrula:Shield, RNA in situ)
- ptger4b (prostaglandin E receptor 4 (subtype EP4) b): (Gastrula:Shield, RNA in situ) PMID:34549801

Further genes annotated to more specific terms (290):
stx3b, tbr1b, gmnn, twist2, cth1, slc17a9b, zic3, atoh8, rasl11a, lratd1, anxa11a, b4galt5, pdlim1, adcyap1a, id:ibd1172, hes4, etv6, tbx1, rab32a, bmpr1aa, tfap2a, hm13, nhsl1b, rbis, lysmd3,
apobec2a, shisa2a, epha2b, mctp1a, arhgef37, foxl2a, ctslb, cdx1b, sebox, nnr, dlx3b, sall3b, slc25a24, lhx1a, dhrs9, id:ibd5098, plod1a, fosab, foxd5, fosb, sst1.1, fgf24, zgc:64051, dact1, hyou1,
ism1, trim33, maptb, mctp2b, arcn1a, sox2, sox17, gata5, pou5f3, im:7159607, fbn3, dla, atp1b3a, smox, antxr2a, stm, pomgnt1, rnpep, rdh8a, cdh2, hes3, mycla, si:ch211-279m15.1, epha7, ezrb,
kita, six3b, im:7148949, aplnrb, plod2, mybbp1a, im:7151270, kif26ab, pdia5, cbsa, nort, creb3l1, foxb1a, zic2b, otx2b, cxcl12b, mctp2a, arl1, pcdh8.1, cxcr4a, osgn1, nog1, nav2b, sox19b, foxa2,
zic2a, tram1, ddx4, cthrc1a, ppp1r37, otx2a, pald1a, ippk, mych, prmt5, lft2, sidt2, acvr1ba, blf, cygb2, esrp2, mtmr8, mcc, mespaa, arfip2b, chrd, sb:cb461, pawr, gadd45ga, id3,
sbno2b, mixl1, mycb, rarga, csrp1a, pitx2, fzd8a, crabp2a, im:7137180, zbtb10, etv4, sesn1, slc39a10, fstl1b, apela, foxi1, foxj1b, surf4l, net1, ephb3a, evla, akap12b, id:ibd5149, ccne1, pcdh10b,
nrarpa, adamts18, lmo1, myod1, ctnnb1, foxj1a, tbx16l, ripply1, septin9a, mctp1b, rarab, chpfa, foxd3, tdgf1, rasl11b, kdm7aa, prdm1a, grhl2b, pank1b, id:ibd5101, smad7, inhbaa, msx1b, fras1, aplnra,
gbx2, trip11, capn2b, nkx2-5, bmp4, si:dkey-27i16.2, shhb, epha4a, fzd8b, twist1b, nap1l1, selenon, quob, drl, enpp2, sinup, ndr2, wnt8a, elovl6, sb:cb307, tp63, pax2a, ncor2, snai1b, fktn,
gata2a, igf2b, arl4ab, pkd2, ndr1, vox, sack1fa, klf4, dusp6, lft1, calr3b, trpa1b, dkk1b, ell2, sox32, id:ibd2031, lrig3, ptch2, ptpn2b, cbsb, cmtm6, rrbp1a, bhlhe41, numa1, carm1,
lrp8, hdlbpa, gadd45ba, peli1b, mdkb, insig1, fgf17, chl1a, zeb1b, cxcl12a, erlec1, admp, id1, large2, foxa3, bhik, nr2f6b, otx1, amotl2a, her4.1, pacsin2, lhx1b, bambia, wwp2, asb11,
dharma, uncx4.1, pprc1, cd63, syne2b, insb, dact2, dbx1a, zeb1a, dlb, gclm, her5, zic1, sec61a1b, copb2, hey1, nrp2b, nacc1a, septin15, elapor1, frzb, lypd6, cdh1, gnav1, fcho2,
foxc1a, tagln2, raraa, sb:cb81, dmxl2, shha, nkd1, edem1, msx3, foxb1b, pcdh18a, klf17, btg2, id:ibd5105, zgc:172136

Identifier: ZFA:0000111
Parent terms: is a anatomical entity; is a embryonic structure
Child terms with annotated genes: epiblast (82); shield (121); hypoblast (222)
